Organism: Homo sapiens
Source: Rat Genome Database disease ontology annotations
Evidence codes: IAGP association of genotype and phenotype

Genes annotated directly (2):
- PMS2 (PMS1 homolog 2, mismatch repair system component): IAGP from ClinVar PMID:23435383
- B3GALNT2 (beta-1,3-N-acetylgalactosaminyltransferase 2): IAGP from ClinVar; IAGP from OMIM; IAGP from ClinVar PMID:16199547; 8 more

Disease: congenital muscular dystrophy-dystroglycanopathy type A11
A congenital muscular dystrophy-dystroglycanopathy type A that has material basis in homozygous or compound heterozygous mutation in B3GALNT2 on 1q42.3.
Identifier: DOID:0111230
Synonyms: congenital muscular dystrophy-dystroglycanopathy with brain and eye anomalies, type A11; MDDGA11; muscular dystrophy-dystroglycanopathy (congenital with brain and eye anomalies), type A, 11; Walker-Warburg syndrome or muscle-eye-brain disease B3GALNT2-related
Parent terms: is a congenital muscular dystrophy-dystroglycanopathy type A
